Organism: Gallus gallus
Source: Gene Ontology annotations
Aspect: molecular function
Evidence codes: IBA biological aspect of ancestor; IEA electronic annotation

Genes annotated directly (3):
- GALNT13: enables, IEA
- GALNT1: enables, IEA
- GALNT6: enables, IEA

Genes annotated directly: enables, IEA; IBA (8):
- GALNT7
- GALNTL6
- GALNT2
- GALNT11
- GALNT10
- GALNT14
- GALNT16
- GALNT3

Genes annotated directly: enables, IBA (4):
GALNT12 GALNT15 GALNT9 WBSCR17

GO term: polypeptide N-acetylgalactosaminyltransferase activity
Catalysis of the reaction: UDP-N-acetyl-D-galactosamine + polypeptide = UDP + N-acetyl-D-galactosaminyl-polypeptide. This reaction is the modification of serine or threonine residues in polypeptide chains by the transfer of a N-acetylgalactose from UDP-N-acetylgalactose to the hydroxyl group of the amino acid; it is the first step in O-glycan biosynthesis.
Identifier: GO:0004653
Parent terms: is a acetylgalactosaminyltransferase activity; is a catalytic activity, acting on a protein
